RAB5B
Homo sapiens, Harmonizome dataset Pathway Commons Protein-Protein Interactions

RAB5B, member RAS oncogene family.  (NCBI Entrez Gene Database, 5869)

Link: http://www.ncbi.nlm.nih.gov/gene/5869
Set type: interacting protein
Association: protein-protein associations from low-throughput or high-throughput protein-protein interaction data
Measurement: association by data aggregation

Genes (1114):
XPO7, LGALS4, AP1S1, TMED1, ARHGAP35, TP53I3, UBE3C, MYO1D, CLDN3, APEX1, GAPDH, SNX12, CIAPIN1, SNX14, ATM, ATP2B4, EXOC1, LEMD3, HLA-B, FNBP1L, AP1M2, SEPTIN9, PPP2R1B, DNMBP, CDC42,
SNX13, SPC25, TP53BP2, VTI1A, PPM1B, PTPN6, MYOF, TBC1D10B, TLN2, SNAPIN, LETM1, LRP10, COMT, PKM, STT3B, CCDC22, CLPX, LASP1, RPS6KA1, AP3B1, BABAM2, RHOC, NEDD4, ITGA3, MAP2K3,
KHDRBS1, NOP58, CDC5L, RAB1A, LRCH4, TMED9, GBE1, CALM1, ALDH3A2, MYH14, MAPK1, POLR2A, RHOF, RANBP1, SEC22B, EIF2B3, SPTLC1, RASL11A, TIMM50, NSMCE3, MROH1, EPB41, TMEM161A, ERGIC1, RHEB,
ALYREF, MYL12B, KLC1, RPL14, OSBPL8, NEU1, COG5, PHLDA3, SORBS1, MAPK3, CHMP5, CAPRIN1, BCCIP, BIN1, BCAP29, EGFR, STOML2, YWHAG, ULK3, VAV2, ARHGEF1, PITPNM1, CNPY3, NF1, GNE,
DPM1, PTPN1, SERPINH1, RIF1, RAB14, TNFAIP8, CAPZA2, SSRP1, SLC3A2, COMMD3, NACA, PDZD8, ATP2A2, RAB21, REEP5, DOCK1, MCM2, MYO1E, GLYR1, HSPA8, SMC4, SERBP1, DOCK6, VAC14, DUSP3,
ANXA6, NAPA, PRPS2, CASP3, SEPTIN14, PCTP, ESYT2, SNF8, EHD4, ARCN1, CANX, ELMO3, GCN1, ATAD3B, RAB8A, ARF6, MARK2, ATP6V1E1, DYNLRB1, RAB17, FLNB, RALB, OLA1, RMND1, TAP1,
TPX2, VCP, GNAQ, HSD17B12, TXLNA, ARFRP1, CSK, CHMP1A, GOSR1, TUFM, NAGLU, UBA1, SH3GLB1, ZWILCH, RPL3, ATP6V1H, GAPVD1, MED15, OSBPL11, STAT6, ARAF, AP2A1, ANXA9, TMED10, POLR2B,
RABL3, ECSIT, HCFC1, MED13, RANGAP1, CPNE1, PPP2R1A, RAB7A, VASP, SYNJ2BP, PAICS, MAD2L1, SLC25A3, STAG1, LRPPRC, KIF11, HAUS3, ARPC3, ARL15, ARHGAP17, PPT1, ATP6V0C, WASHC5, DHX9, HLA-C,
CCNC, RAB11B, AHNAK, ACSL3, PCYOX1, RAB5C, AP3D1, MED24, NSF, RAI14, MARCKSL1, RIC8A, SERPINB6, DNAAF5, RACK1, WASHC2C, KIF20B, UBC, SNX8, PTOV1, STAT1, PFKM, WASHC4, EPHA2, AKAP8L,
ANAPC7, LGR5, ADAM10, SNAP29, CHMP6, CSNK2A2, HOOK2, CTSA, NKIRAS2, RAB3GAP1, PRKAA1, BNIP1, BLOC1S5, SPTLC2, PTGES2, ACTA2, MYO1C, DGKQ, ILKAP, CD2BP2, PIK3R4, MVP, PPM1A, SAR1B, SNX17,
CHMP2A, SETD3, ACSS2, MOSPD2, DOCK5, SYK, MED9, B3GNT1, KIF1A, RIN3, GALC, HSPA1B, FUBP1, VPS37B, RAB11A, PITPNB, ATP5PO, CD9, PLS1, COPZ1, RTN4, TRAP1, SCAMP2, NLRX1, FERMT1,
PYGB, ERBIN, RAB23, ATP6V1D, MYO6, GNB1, PRKAR2A, GLMN, CDK4, MED17, RAPGEF4, CHD3, CLPTM1, SH3GLB2, ERGIC3, HTT, TNK1, AP2M1, SRP72, LIN7C, SEPTIN11, NRBP1, FCSK, URGCP, CDIPT,
APOA5, TRIP13, RSU1, NOMO1, GTPBP1, STK38, ATP6V0D1, TRAPPC3, EXOC3, VPS11, PLAA, MED8, UBQLN1, AP2B1, RAB15, RALA, SFT2D3, TRAPPC5, STXBP2, ACOT11, GLUD1, MYL12A, ADD1, DGKK, SHB,
HECTD1, VPS36, GSK3B, LGMN, TBC1D1, TM9SF4, KIF5A, PDCD4, OSBPL3, NCLN, FLOT1, RANBP17, LRRK2, RBX1, CALR, COPB2, AP1G1, ANXA4, TTI1, IQGAP2, MYH11, SERPINB1, SARNP, PRKAG1, PFKL,
KIF2A, GDI1, YWHAE, CHEK1, DHCR7, RAB13, AUP1, PPP2CA, OSBPL10, RAN, NTPCR, TXLNG, ARL6IP1, PDIA3, MAPK13, PSMC6, JAK1, TTC19, ANPEP, SCAMP1, TNPO1, ELAVL1, MAPK8, ARHGDIB, PMF1,
MTX1, CENPV, KLC2, MOGS, ILK, RDH13, MTOR, RSF1, VSNL1, COASY, BZW2, DNAJA1, COMMD5, DNAJA2, MAP2K4, MARCKS, NIPSNAP1, EXOC2, RAP2B, SYNE2, GRIPAP1, MAPRE1, YKT6, AP3S1, ARF4,
DCTN2, SEPTIN8, RAB10, MX1, MOB1B, ADRM1, TRAFD1, PTK2B, EXOC8, FLNC, SNX27, PPIA, PSEN1, VPS52, MED20, VPS33B, PRKCD, BZW1, SKP1, RIN1, STT3A, AKT1S1, DYNLL1, SGK3, SART3,
FRMPD3, SNX9, PLA2G4A, RACGAP1, PIKFYVE, PRKAB1, CNN2, TM9SF1, REPS1, AP3M1, GOPC, PRKCA, PRRC1, GPN1, IPO5, COPS5, CASK, GRTP1, RAP1A, KIF5B, SET, DTNBP1, PTPN9, RPS6KA3, RPS6KA5,
ARL8A, VPS4A, STARD7, CCDC50, KPNB1, GOLPH3L, UCHL3, USP8, SLC25A33, VPS51, USP9X, NAP1L1, HIP1, PPP1CB, SEC61G, TRIM28, GPA33, ATG3, TBC1D4, DDX20, SCCPDH, YIF1A, PCBP1, PGAM5, TGFBRAP1,
NUP210, TAOK1, COPS4, TPD52, PPP6C, SFT2D2, AGK, PIN1, NEDD1, GOLGA2, COPS8, AIDA, ATP5F1A, FIG4, FANCI, ATR, CUL2, MED26, VPS35, AFG3L2, GPRC5A, UHRF1, SCAMP3, PTK2, ARL8B,
BAZ1B, NAP1L4, COPS7B, RUVBL1, ARFGEF2, DYNC1LI2, LPCAT1, FNTA, TKFC, CLINT1, SNX4, DNAJB12, XPO4, ACACA, KIF4A, ESYT1, COPG2, ARHGAP18, NAAA, COG6, EZR, WRNIP1, ANXA11, IFIT5, WDR11,
ACTR1A, PLEC, SRP54, BPNT1, ATG7, KLHDC2, GADD45GIP1, SCAMP4, EPB41L2, TFRC, OSBP, VAMP3, AGR2, DHRS7, MAGED2, MYL6, STAT5A, VPS26A, LYN, CLASP2, ARL1, SIGMAR1, SEPTIN10, ARHGEF2, GDPD1,
EPS8L3, EPHX1, BLOC1S1, BAIAP2, CAPG, COPS2, ITGB1, KNTC1, BAG6, SEC61B, SGTA, FNTB, NRAS, ACTN4, HAX1, ANXA1, STX3, NCKAP1, NDUFS1, MED29, STXBP3, WNK1, WASHC3, RAB5A, GNA11,
TUBA1C, RHOT2, PLEKHA2, STARD5, YWHAZ, SMG1, EIF2B2, BLOC1S4, LRBA, MAPKAPK2, CBS, C11ORF48, SNTB2, DDB1, ANP32B, STIP1, SUN2, NDUFS2, NAA15, CD44, SAR1A, NUP205, ARHGAP1, SCARB2, ACSL1,
OXSR1, NPM1, ERLIN1, EEA1, FGD4, SH2D3A, XPO1, AGPS, STX4, HM13, RAB25, NCAPG, PLEKHA7, SUPT16H, HLA-A, SEC31A, ERGIC2, SMC3, LMBR1, HUWE1, CLTA, PACSIN2, EED, PGRMC2, MAPK7,
MDN1, ANXA3, HAUS1, STRN3, GAA, PTP4A1, SEC61A1, SNAP23, TTC39B, ACSL4, VPS25, ABR, NDUFS3, RHOG, TLN1, RINT1, NUDC, YWHAB, FAR1, RAB9A, LMO7, VAT1, HMGB1, ATG5, ACTN1,
EXOC6, RAC1, SCO2, CUL4A, PICK1, HGS, CAND1, CHMP1B, GOSR2, ZW10, MED13L, TSG101, DSTN, MYH9, CASP10, SLC7A5, PPP1R7, G3BP1, SMC2, RAC2, NUP93, CYFIP1, VPS29, WASF2, COG3,
FLII, ANKFY1, TRIM24, GNAS, SACM1L, SLC30A9, PLEK2, LAMP1, SPECC1L, ATP6V1G1, CACYBP, TEC, SH3GL2, TALDO1, SEL1L, IFRD1, ASPSCR1, VAMP7, CIB1, EFHD2, ATP5F1C, MTDH, GNAI1, SMC1A, HIP1R,
TOM1, CERS1, SAMHD1, RRAS2, MVB12A, TJP2, PHLDA2, CLPB, PDCD10, PDCD6IP, EPB41L5, RAB3GAP2, SLK, PLEKHA1, EPS8, MAP1S, SNX15, MINPP1, ATP1B3, SMAD2, CDC42BPB, AIFM1, CDK19, EXPH5, MED12,
ARAP1, PLEKHF2, ATP6V1B2, VRK1, UBXN1, MAPKAPK3, ARHGEF7, CHCHD4, CLTCL1, VPS33A, BET1, STAT3, SRP68, RAB20, TRAPPC4, PLEKHH1, CADPS2, RABL2A, SNPH, CLCC1, COPA, BAZ1A, WLS, CTNND1, TUBB4B,
SRP14, HADHA, USO1, TUBGCP2, PITPNA, SCFD1, BLOC1S2, SUCLA2, ABI1, IRF9, RAB35, DSP, MED16, ATP5F1B, STX18, MED4, HSPD1, RPN1, SPTBN1, NIBAN2, GOLPH3, LAMTOR3, IPO4, PRKDC, RPS6KA4,
CISD2, SPTAN1, PIK3C2B, VIPAS39, APPL2, RAB6A, VPS39, SNX1, MED27, GET4, MSN, TUBA1B, MON2, CDK11A, IQGAP3, FAF2, DNM1L, PPP1R9B, COPS7A, TELO2, RAB43, RB1, PPP2R2A, ARHGEF10L, STAMBPL1,
COPE, CDC42SE2, CSNK1D, RHOT1, CHP1, RCC2, COPG1, HEATR1, MYO1B, CLN5, PYCR2, CDC23, BLOC1S6, ARFGEF1, FDFT1, RTN3, CCND1, RAP1GDS1, AKR7A2, GDI2, CD46, ZWINT, STX7, PTER, LAGE3,
IPCEF1, CDK5, RRAS, ERLIN2, CUL3, MYL6B, ENO1, TAP2, SHD, RHOA, CES2, WASL, NADSYN1, PLCD3, NEK9, ZFPL1, ACSF2, USH1C, CAPZB, NCSTN, PLEKHG3, SNX3, ELMO1, ATP6V1C2, GRB2,
RAB33B, STX12, PHB2, DTYMK, CHM, STX16, CTNNB1, STK39, PRAF2, RDX, PSAP, TBCD, FLNA, ASAH1, MAP7, SLC25A5, ATAD3A, RIMS1, RAD23B, STX17, APMAP, RAB1B, PLA2G4B, COPS3, CFL1,
SNX2, DST, STARD10, EIF2D, TBC1D9B, PLXNB2, VAPB, EXOC5, MAPK14, ACTG1, LTN1, TOMM70, SH3BP1, ATP1A1, LDHB, MAP2K2, DYNC1LI1, ITGA6, COPS6, APOL2, CKAP5, RAB18, GNAI3, RFC3, GM2A,
DHRS7B, TJP1, CDK1, COG1, PHACTR4, LDHA, NUP50, STAM, SCFD2, IQGAP1, ARF1, MYO1F, ARF5, STEAP3, LRRC57, DIDO1, CHMP4B, CSTF1, TOR1AIP1, ITPK1, WDFY1, CAD, GNPAT, SEC23A, TAOK3,
FASN, ITGA2, GIGYF2, SCYL1, PPP4R3A, PIP4K2C, MED14, HOOK1, PLCB3, KLC4, CD81, AIMP1, LRRC59, KIFC1, LAMP2, SNX7, RUFY1, PIK3R1, YWHAQ, PPP1CA, MED23, FANCD2, PHB1, RAB2A, ANXA5,
SELENBP1, MOV10, ST13P4, EXOC7, SDF4, BCAP31, ACAP2, ERBB3, WASH2P, SEPTIN2, PFKP, VPS16, TSC1, SNX5, IPO8, PRDX1, SWAP70, PLIN3, EHD1, PKN2, RABAC1, G6PD, ABO, PPP5C, TAGLN2,
GNAI2, RIGI, RABL6, ANKRD11, ECPAS, ANXA7, DNM2, ARRB1, VPS45, YME1L1, WASHC2A, VPS28, CYP51A1, CST4, ATP5PB, ARHGAP8, PDS5A, TBC1D15, XPO5, LANCL1, NSDHL, EML4, CPNE3, STX5, GBF1,
C11orf58, EIF2B1, NAPG, LRRFIP1, ARHGEF26, RAB4A, RABEP1, ITGB4, ACTB, UNC45A, PIP, GOLIM4, FGD3, TMPO, DIAPH1, DOP1B, SNX6, SMAD4, MYO7B, TPT1, ATP6V1A, CDC42BPG, PTGFRN, COPB1, VAMP8,
PDXK, CPLX1, RPRD1B, TRRAP, PHGDH, CAB39, NEK6, COG4, EIF2B5, KPNA2, STAT5B, FEN1, DRG1, EIF2B4, IST1, MED25, SCP2, MAPK8IP3, PGRMC1, AXIN1, CLCN7, ATP6V1C1, DCTN3, VTA1, DDOST,
GOLT1B, SPAG5, TMX1, RAB19, ZFYVE1, ARL5A, PCNA, UNC93B1, CAPZA1, SGSM3, UBE2O, GOLGA7, TBC1D17, EMD, XPOT, UBQLN2, PPL, GBA1, PPIB, WDFY3, LAP3, EPHB2, AP1B1, MAP4, USE1,
ARL2, PDS5B, GPAT4, ROCK1, CLTC, CHD4, DYNC1I2, LIMS1, RDH11, NF2, CSE1L, CUX1, IPO7, DYNC1H1, PDCD6, ARAP3, VPS18, EXOC4, NDUFS8, LMAN2, ANXA2, TPM3, CYB5R3, PFKFB2, SEPTIN7,
RIN2, HACD3, VAPA, CSNK1A1, S100A9, ILF3, SRPRB, VPS4B, GET3, CIP2A, PLEKHA5, AP2A2, EPS8L2, LSG1
